K-252a, Nocardiopsis sp.
Homo sapiens, DSigDB

Evidence: kinase inhibitor profiling, RBC panel

Targets (126):
- ALK (ALK receptor tyrosine kinase): 10.71% of control activity at 0.5uM
- AURKA (aurora kinase A): 4.62% of control activity at 0.5uM
- AURKB (aurora kinase B): 3.51% of control activity at 0.5uM
- AURKC (aurora kinase C): 7.25% of control activity at 0.5uM
- BMX (BMX non-receptor tyrosine kinase): 7.88% of control activity at 0.5uM
- BRSK1 (BR serine/threonine kinase 1): 1.56% of control activity at 0.5uM
- BRSK2 (BR serine/threonine kinase 2): 9.8% of control activity at 0.5uM
- BTK (Bruton tyrosine kinase): 8.92% of control activity at 0.5uM
- CAMK2A (calcium/calmodulin dependent protein kinase II alpha): 0.84% of control activity at 0.5uM
- CAMK2B (calcium/calmodulin dependent protein kinase II beta): 4.81% of control activity at 0.5uM
- CAMK2D (calcium/calmodulin dependent protein kinase II delta): 2.59% of control activity at 0.5uM
- CAMK2G (calcium/calmodulin dependent protein kinase II gamma): 3.1% of control activity at 0.5uM
- CAMKK2 (calcium/calmodulin dependent protein kinase kinase 2): 6.56% of control activity at 0.5uM
- CDK2 (cyclin dependent kinase 2): 4.2% of control activity at 0.5uM
- CDK4 (cyclin dependent kinase 4): 3.35% of control activity at 0.5uM; 2.9% of control activity at 0.5uM
- CDK5 (cyclin dependent kinase 5): 8.2% of control activity at 0.5uM; 6.63% of control activity at 0.5uM
- CDK6 (cyclin dependent kinase 6): 5.76% of control activity at 0.5uM; 7.18% of control activity at 0.5uM
- CHEK1 (checkpoint kinase 1): 2.6% of control activity at 0.5uM
- CHEK2 (checkpoint kinase 2): 2.87% of control activity at 0.5uM
- CLK1 (CDC like kinase 1): 1.45% of control activity at 0.5uM
- CLK2 (CDC like kinase 2): 4.38% of control activity at 0.5uM
- CLK4 (CDC like kinase 4): 10.37% of control activity at 0.5uM
- DSTYK (dual serine/threonine and tyrosine protein kinase): 1.36% of control activity at 0.5uM
- DYRK1A (dual specificity tyrosine phosphorylation regulated kinase 1A): 11.67% of control activity at 0.5uM
- DYRK1B (dual specificity tyrosine phosphorylation regulated kinase 1B): 3.88% of control activity at 0.5uM
- DYRK2 (dual specificity tyrosine phosphorylation regulated kinase 2): 9.9% of control activity at 0.5uM
- DYRK3 (dual specificity tyrosine phosphorylation regulated kinase 3): 10.44% of control activity at 0.5uM
- FER (FER tyrosine kinase): 1.83% of control activity at 0.5uM
- FGR (FGR proto-oncogene, Src family tyrosine kinase): 12.13% of control activity at 0.5uM
- FLT3 (fms related receptor tyrosine kinase 3): 2.41% of control activity at 0.5uM
- FLT4 (fms related receptor tyrosine kinase 4): 2.5% of control activity at 0.5uM
- GRK7 (G protein-coupled receptor kinase 7): 4.94% of control activity at 0.5uM
- HASPIN (histone H3 associated protein kinase): 10.22% of control activity at 0.5uM
- HCK (HCK proto-oncogene, Src family tyrosine kinase): 13.25% of control activity at 0.5uM
- IKBKE (inhibitor of nuclear factor kappa B kinase subunit epsilon): 2.39% of control activity at 0.5uM
- INSRR (insulin receptor related receptor): 14.44% of control activity at 0.5uM
- IRAK1 (interleukin 1 receptor associated kinase 1): 5.79% of control activity at 0.5uM
- IRAK4 (interleukin 1 receptor associated kinase 4): 1.03% of control activity at 0.5uM
- JAK1 (Janus kinase 1): 1.78% of control activity at 0.5uM
- JAK2 (Janus kinase 2): 2.95% of control activity at 0.5uM
- JAK3 (Janus kinase 3): 0.5% of control activity at 0.5uM
- LIMK1 (LIM domain kinase 1): 6.33% of control activity at 0.5uM
- LRRK2 (leucine rich repeat kinase 2): 0.34% of control activity at 0.5uM
- LTK (leukocyte receptor tyrosine kinase): 9.78% of control activity at 0.5uM
- MAP2K6 (mitogen-activated protein kinase kinase 6): 9.58% of control activity at 0.5uM
- MAP3K10 (mitogen-activated protein kinase kinase kinase 10): 2.49% of control activity at 0.5uM
- MAP3K11 (mitogen-activated protein kinase kinase kinase 11): 0.7% of control activity at 0.5uM
- MAP3K2 (mitogen-activated protein kinase kinase kinase 2): 2.91% of control activity at 0.5uM
- MAP3K3 (mitogen-activated protein kinase kinase kinase 3): 6.93% of control activity at 0.5uM
- MAP3K5 (mitogen-activated protein kinase kinase kinase 5): 3.55% of control activity at 0.5uM
- MAP3K7 (mitogen-activated protein kinase kinase kinase 7): 2.45% of control activity at 0.5uM
- MAP3K9 (mitogen-activated protein kinase kinase kinase 9): 0.36% of control activity at 0.5uM
- MAP4K2 (mitogen-activated protein kinase kinase kinase kinase 2): 0.77% of control activity at 0.5uM
- MAP4K4 (mitogen-activated protein kinase kinase kinase kinase 4): 0.12% of control activity at 0.5uM
- MAP4K5 (mitogen-activated protein kinase kinase kinase kinase 5): 1.07% of control activity at 0.5uM
- MAPK9 (mitogen-activated protein kinase 9): 12.42% of control activity at 0.5uM
- MAPKAPK2 (MAPK activated protein kinase 2): 13.1% of control activity at 0.5uM
- MARK1 (microtubule affinity regulating kinase 1): 1.3% of control activity at 0.5uM
- MARK2 (microtubule affinity regulating kinase 2): 1.56% of control activity at 0.5uM
- MARK3 (microtubule affinity regulating kinase 3): 1.77% of control activity at 0.5uM
- MARK4 (microtubule affinity regulating kinase 4): 0.94% of control activity at 0.5uM
- MELK (maternal embryonic leucine zipper kinase): 1.2% of control activity at 0.5uM
- MERTK (MER proto-oncogene, tyrosine kinase): 3.58% of control activity at 0.5uM
- MINK1 (misshapen like kinase 1): 0.39% of control activity at 0.5uM
- MKNK1 (MAPK interacting serine/threonine kinase 1): 12.75% of control activity at 0.5uM
- MKNK2 (MAPK interacting serine/threonine kinase 2): 4.23% of control activity at 0.5uM
- MUSK (muscle associated receptor tyrosine kinase): 6.05% of control activity at 0.5uM
- MYLK (myosin light chain kinase): 6.35% of control activity at 0.5uM
- MYLK2 (myosin light chain kinase 2): 6.24% of control activity at 0.5uM
- MYO3B (myosin IIIB): 4.45% of control activity at 0.5uM
- NEK9 (NIMA related kinase 9): 14.7% of control activity at 0.5uM
- NTRK1 (neurotrophic receptor tyrosine kinase 1): 2.32% of control activity at 0.5uM
- NTRK2 (neurotrophic receptor tyrosine kinase 2): 2.11% of control activity at 0.5uM
- NTRK3 (neurotrophic receptor tyrosine kinase 3): 1.19% of control activity at 0.5uM
- NUAK1 (NUAK family kinase 1): 1.05% of control activity at 0.5uM
- NUAK2 (NUAK family kinase 2): 14.52% of control activity at 0.5uM
- PAK1 (p21 (RAC1) activated kinase 1): 4.61% of control activity at 0.5uM
- PAK2 (p21 (RAC1) activated kinase 2): 7.46% of control activity at 0.5uM
- PAK3 (p21 (RAC1) activated kinase 3): 5.64% of control activity at 0.5uM
- PASK (PAS domain containing serine/threonine kinase): 14.61% of control activity at 0.5uM
- PBK (PDZ binding kinase): 2.69% of control activity at 0.5uM
- PDGFRB (platelet derived growth factor receptor beta): 14.62% of control activity at 0.5uM
- PDK1 (pyruvate dehydrogenase kinase 1): 1.61% of control activity at 0.5uM
- PHKG1 (phosphorylase kinase catalytic subunit gamma 1): 1.19% of control activity at 0.5uM
- PHKG2 (phosphorylase kinase catalytic subunit gamma 2): 6.47% of control activity at 0.5uM
- PIM3 (Pim-3 proto-oncogene, serine/threonine kinase): 1.75% of control activity at 0.5uM
- PKN1 (protein kinase N1): 1.34% of control activity at 0.5uM
- PKN2 (protein kinase N2): 2.44% of control activity at 0.5uM
- PRKACG (protein kinase cAMP-activated catalytic subunit gamma): 10.77% of control activity at 0.5uM
- PRKCB (protein kinase C beta): 13.8% of control activity at 0.5uM
- PRKCD (protein kinase C delta): 12.58% of control activity at 0.5uM
- PRKCE (protein kinase C epsilon): 10.63% of control activity at 0.5uM
- PRKD1 (protein kinase D1): 1.32% of control activity at 0.5uM
- PRKD2 (protein kinase D2): 1.43% of control activity at 0.5uM
- PRKD3 (protein kinase D3): 1.95% of control activity at 0.5uM
- PRKG1 (protein kinase cGMP-dependent 1): 13.36% of control activity at 0.5uM
- PRKG2 (protein kinase cGMP-dependent 2): -4.02% of control activity at 0.5uM
- PRKX (protein kinase cAMP-dependent X-linked catalytic subunit): 7.17% of control activity at 0.5uM
- RET (ret proto-oncogene): 2.36% of control activity at 0.5uM
- RIPK2 (receptor interacting serine/threonine kinase 2): 11.42% of control activity at 0.5uM
- ROS1 (ROS proto-oncogene 1, receptor tyrosine kinase): 1.55% of control activity at 0.5uM
- RPS6KA1 (ribosomal protein S6 kinase A1): -5.99% of control activity at 0.5uM
- RPS6KA2 (ribosomal protein S6 kinase A2): 1.72% of control activity at 0.5uM
- RPS6KA3 (ribosomal protein S6 kinase A3): 2.61% of control activity at 0.5uM
- RPS6KA4 (ribosomal protein S6 kinase A4): 2.46% of control activity at 0.5uM
- RPS6KA5 (ribosomal protein S6 kinase A5): 12.32% of control activity at 0.5uM
- RPS6KA6 (ribosomal protein S6 kinase A6): 1.66% of control activity at 0.5uM
- RPS6KB1 (ribosomal protein S6 kinase B1): 7.24% of control activity at 0.5uM
- SGK1 (serum/glucocorticoid regulated kinase 1): 8.03% of control activity at 0.5uM
- SGK2 (serum/glucocorticoid regulated kinase 2): 9.65% of control activity at 0.5uM
- SIK2 (salt inducible kinase 2): 4.0% of control activity at 0.5uM
- SLK (STE20 like kinase): 7.89% of control activity at 0.5uM
- STK10 (serine/threonine kinase 10): 5.06% of control activity at 0.5uM
- STK17A (serine/threonine kinase 17a): 4.07% of control activity at 0.5uM
- STK3 (serine/threonine kinase 3): 2.86% of control activity at 0.5uM
- STK33 (serine/threonine kinase 33): 12.46% of control activity at 0.5uM
- STK38 (serine/threonine kinase 38): 14.27% of control activity at 0.5uM
- STK4 (serine/threonine kinase 4): 2.74% of control activity at 0.5uM
- SYK (spleen associated tyrosine kinase): 5.99% of control activity at 0.5uM
- TBK1 (TANK binding kinase 1): 5.25% of control activity at 0.5uM
- TLK2 (tousled like kinase 2): 3.11% of control activity at 0.5uM
- TNK2 (tyrosine kinase non receptor 2): 1.05% of control activity at 0.5uM
- TSSK1B (testis specific serine kinase 1B): 0.79% of control activity at 0.5uM
- TYK2 (tyrosine kinase 2): 0.9% of control activity at 0.5uM
- ULK2 (unc-51 like autophagy activating kinase 2): 6.75% of control activity at 0.5uM
- ULK3 (unc-51 like kinase 3): 3.25% of control activity at 0.5uM
